# PMC4726449 F5

Organism: Homo sapiens
Source: Enrichr library PFOCR Pathways 2023
Set type: genes read from a pathway figure of a published paper
Resource: https://pfocr.wikipathways.org/

Genes (10):
HBD, NR1I3, CA3, SCRIB, TSC2, B2M, ADIPOQ, MCM6, MAL, CA1

Study: PMC4726449
